Gene group: Wirins (WRN)
Species: Drosophila melanogaster
Database: FlyBase gene groups
Identifier: FBgg0001381
Child terms with annotated genes: Dpr-interacting proteins (DIP) (11); Klingon subfamily of wirins (KLG) (4); Lachesin subfamily of wirins (LAC) (1); Defective proboscis extension response (DPR) (21)

Dpr-interacting proteins (DIP) (11):
DIP-alpha, DIP-beta, DIP-delta, DIP-epsilon, DIP-eta, DIP-gamma, DIP-iota, DIP-kappa, DIP-lambda, DIP-theta, DIP-zeta

Klingon subfamily of wirins (KLG) (4):
wrapper, klg, CG7166, CG34353

Lachesin subfamily of wirins (LAC) (1):
Lac

Defective proboscis extension response (DPR) (21):
dpr1, dpr10, dpr11, dpr12, dpr13, dpr14, dpr15, dpr16, dpr17, dpr18, dpr19, dpr2, dpr20, dpr21, dpr3, dpr4, dpr5, dpr6, dpr7, dpr8, dpr9
